Organism: Homo sapiens
Source: Harmonizome dataset ENCODE Histone Modification Site Profiles
Set type: histone modification site profile
Association: gene-histone modification site profile associations by modification of histone near gene in cell line
Measurement: histone DNA-binding by ChIP-seq

Genes (2163):
ACADSB, AP2B1, ARSA, CD48, ARMC6, ALMS1, BOLA3-DT, CCDC124, CD27, EPOP, CLCF1, CUTC, CEP57, ABCD3, C9orf78, DCTN6, ASMT, COMMD10, CYTH4, ALKBH1, DCXR, CCDC163, CHCHD4, ACD, ABHD6,
ADGRA2, ACTA2, APOBEC2, CASP9, CHSY1, C8orf58, COG7, ZFTRAF1, AIFM1, EOLA2, AEN, AIMP1, ATAD1, ADGRF3, ARL14EP, ALDH4A1, BRMS1, ARPP19, ARF4, BRWD1, APOBEC3F, CCDC116, CYB5R1, ATP1A1, CLN8,
BAZ1B, ANKRD12, ACBD3, ACLY, FMC1, NICOL1, COX6C, CCL27, CDC34, ADI1, CYBB, CENPQ, CCDC69, ADSS2, AGPAT5, CLASP2, ANAPC4, FIRRM, C10orf88, ASAH1, C11orf68, ATG10, ARCN1, CD2, BIRC3,
DAGLB, ANO10, APLN, CDC5L, CCDC15, CSTB, BLZF1, CFAP20, ARL6IP4, AGO3, ACADM, CLMB, ARL15, CDKN2AIP, CERK, C8orf76, ODAD3, ARL5A, CIT, BCL2L12, CDKN3, ALKBH6, ACTN3, ANKRD20A5P, CEP192,
CCDC87, CPEB2, BOLA3, ARVCF, ANXA1, CBLB, AFF4, ATRN, ATP6AP1, DBI, CARD11, AKT1, ATP1B4, DCAF7, DNAAF8, CCNB2, ANKRD44, CEP104, ADRM1, AIMP2, CEP72, CAP1, CHN2, DBN1, CDK7,
FAAP24, KYAT1, ACSS2, C8orf44, CHMP1A, CHN1, COA7, CPT2, CLASP1, COPS7A, ANTXR1, ACER3, CMTM7, ACAD9, ABHD15, BCHE, ATF7IP2, EPCIP-AS1, CLUH, ASNSD1, BLOC1S2, ANKRD49, CYCS, INTS11, CCNL2,
COQ5, BARD1, CELSR2, CD248, COPRS, CTNNBIP1, ATG13, ARHGAP1, COPS4, DCLK3, ACOT8, BCAT1, CCT4, DCUN1D5, CCNO, CACTIN, CAPRIN2, ARF5, B3GALT6, DCPH1, CLP1, C17orf75, APOBEC3D, BCL6, ATP5F1C,
BTN3A3, CCT6A3P, CBR4, CCDC83, ATG4A, BTBD6, CHRNA6, ACTR2, BBS7, AP1M1, ATP6V1A, CTBS, CMPK1, AGL, DCAF4, ADO, BAIAP2, ACOXL, ANKRD13A, ATF3, CMTM6, CEP63, BTN2A3P, ALG9, CRKL,
ABHD17C, ARHGAP19-SLIT1, B2M, CAPN1, CIPC, COX14, ANKRD46, CDK16, CPSF6, CPLANE1, ALKBH4, CGRRF1, CSRP1, ATG2A, C12orf57, CORO2A, CNTRL, MIR3667HG, C6orf120, ANKFY1, CYB5R3, C1orf159, BAD, ANKRD52, ATP13A3,
AGPAT2, CASP10, CTDSPL2, AP4E1, ASH1L, CRISPLD2, BAK1, ABAT, APOL2, PHAF1, ABHD12B, ZNG1B, AREL1, AUH, CRAT, ARAP2, ADAM17, CALCOCO1, BCAP29, CDS2, ATP7A, CORO1C, CBX6, AFTPH, CDK5RAP2,
APH1B, CERT1, BLOC1S1, CYP46A1, ANKRD20A4P, CKAP2, CCDC38, BRWD3, ALDH5A1, APOLD1, ACTN1, CDKL5, ABCG4, ATP6V1E1, CETN3, CCNG1, ATAD3A, CHURC1-FNTB, CNBP, AKT2, ADARB2-AS1, CAPN7, CDC42EP4, CCNE1, ANKRD10,
ASTE1, CORO6, AKT1S1, COQ9, DCUN1D3, AQP3, CTNND1, CEP112, BRD7, ABHD13, ABCA7, ACADS, CMSS1, CYBC1, CIRSR, CEBPZ, AKR1B1, ACY1, CNOT8, AMPD3, ARL6IP6, CISD2, CPNE2, DNAI7, COL8A2,
ABL2, CEP85, CETN4P, CCNH, C15orf61, CNKSR2, ZNG1A, AGFG2, BBS4, AK9, CFAP184, COG8, YWHAH-AS1, CIMIP6, RLIG1, C4orf46, ARFRP1, BST2, CWF19L1, AVPI1, ARNT, ABHD2, CERCAM, ABCC5, BFAR,
ATP2A2, SLIRP-OT1, ACTR1A, RIMOC1, ASAP3, CXCL3, ARMH3, COPE, AKAP9, CRYZ, B4GALT3, CDC7, CUEDC2, CFAP61, SPOUT1, DCTPP1, CDK12, AANAT, CCZ1, AARSD1, CNPY2, BMPR1B, ATL1, CNOT7, CAND1,
COG6, BAG3, AOAH, CCDC57, ACY3, ABI2, CCDC144BP, C1orf122, CCDC120, CRY1, BTBD8, ADSS1, CCDC85C, BCR, HPF1, CHMP2A, ADGRB2, AKAP13, DALRD3, BABAM2, DCTN2, CCDC34, ADAT3, COX6B1, C11orf71,
ATG12, CKAP2L, BDH2, APOBEC3C, SVBP, ANG, AMZ2P1, CPNE3, ATXN2L, CTDSPL, AP5Z1, BTN3A2, ABHD17A, CNST, CCDC181, TRMO, CR2, ATMIN, NAXD, RMP64, CYP20A1, ANKH, CENPF, COPS5, DAD1,
BICD1, ARL1, CLSTN1, TOP6BL, CLPP, ACAD11, AP1B1, CORO1B, CDH2, NKAPD1, AIRIM, BTG2, AMIGO1, CALU, CENPW, ANAPC13, ATL3, COX5B, C6orf62, CLPTM1L, ACTR1B, CH25H, APLF, ASXL2, ASB6,
CPA6, ARID4A, C19orf73, CD24, CSPP1, YJU2, CHAC2, C5orf22, ACYP2, CENPN, CLCN2, DAZAP1, APOBEC3G, CLCN3, CCDC24, NOCT, CSTF2T, AKR1A1, CYP2U1, ATRAID, C16orf54, C1D, CYP4V2, KNL1, ALDH18A1,
ANKRD50, CD2BP2, CCT3, MICOS13, CECR3, COX16, SHFL, CNPPD1, ARL6IP1, CEP89, CCT5, CEP135, DCP1B, C18orf54, AGA, AP2M1, CRLF2, AHSG, CTDSP1, IFTAP, CDC73, CASP8AP2, CSNK1G1, AGTPBP1, AP2S1,
ASCC3, ADPRS, CEP41, COA8, ADSL, ATR, C19orf47, ALAD, CADM4, ACYP1, ALKBH2, CPNE5, MCUB, ADAMTS4, ACSS1, AQR, UQCC6, C1RL-AS1, UTP4, COLGALT1, CHUK, ALAS1, ATF5, CD300A, FIMP1,
CASP7, BAX, CALR, CASP6, ALG2, CYBRD1, ARFGAP2, AIDA, BLMH, ABHD3, CDK11B, ARF3, CFAP57, AACS, ADRB1, ANXA2P2, CHTF8, CD151, CDC42SE2, C22orf23, ARHGEF18, ATP4B, QNG1, CCDC126, C15orf40,
SHLD1, CENPL, ALDH9A1, ALS2, CDK5R1, CCDC167, ABCA2, COMMD8, ARHGAP11B, BICD2, ACO2, ATRX, CSDE1, ANKRD42, CORO1A, CSTF3, CR1, CHPT1, CAMSAP2, BIRC2, ACTR6, CCNYL1, GPAT4, AMDHD1, CCNC,
BLVRB, AP5M1, AP3S1, CACNA1S, BPHL, ALG6, CALR3, ATM, BBS1, ANKRD26, CYSRT1, ARHGAP12, ANKMY2, ABHD14A, CXCL2, ARPC1A, ATP6V0A2, CETN2, AK7, DBT, C2orf42, CRACR2A, CCDC42, COPS3, CAMSAP1,
CMC1, HDIP1, CUL9, CNIH3, AIG1, ARL8A, CCDC18, CDCA5, BEND3, BLOC1S5-TXNDC5, CARM1, COX7A2L, CCSER2, ATP11A, ACTR3B, EMSY, ATXN1, CAB39L, ABCD2, CMIP, CXCR3, PGGHG, C1RL, ADPRM, ATG16L2,
ARFGAP1, ARPC1B, C1orf174, DCK, CLN5, ALKBH8, CMTM4, ACBD6, DCAF8, CYB5R5, CRIPT, AP5S1, AMER1, CRYBB2P1, CRTC1, ATG16L1, ACTR5, C1orf198, COMMD3-BMI1, CARS2, ATP5PB, CDKL3, APMAP, CFLAR-AS1, BORCS7,
ABRACL, ATRNL1, CDC27, CAPZA2, CMC4, CCM2, ADAM15, DGLUCY, CENPH, DCAF16, ADAMTS13, CPTP, CES2, CCDC61, ARPC5, CASD1, DNAAF19, CCDC106, CCDC28A, CTSB, CCNJ, CNTROB, TSLIG2, BLOC1S3, C1QTNF6,
ALG8, CCDC71L, CTSO, COQ8A, C14orf119, CAPNS1, ATXN2, AKIRIN1, ANP32E, CHRAC1, ACAA1, ARHGAP42, BRME1, BACC1, BAZ2B, CD2AP, CCAR2, MIR1915HG, CEP97, ACSL3, QTGAL, AGPAT4, BRF2, BLOC1S6, AHCYL1,
C1orf56, C7orf25, CENPS-CORT, BOD1, CD68, ANXA4, CCDC159, DCAF13, CRAMP1, AKAP8L, CSF1, ARHGAP19, CCDC12, ATG7, BLOC1S1-RDH5, CHAF1B, DBNDD2, CFAP410, C1orf35, CLEC2B, BANF1, ATP5MG, LINC02908, CCT6A, CENPBD1P,
AKAP11, CRYZL1, AMFR, ATF7IP, CIRBP-AS1, CHST7, CSNK1D, CPSF3, COX7C, CCAR1, AP1AR, NCBP3, CHORDC1, C11orf24, ATP6V1D, CLDND1, CDC40, CAMK2D, CDH24, AP3M2, TMEM268, COX18, COG5, AURKB, CCDC25,
CEMP1, CNN2, DCAF12, CCDC82, CHST1, CELF1, ATP6V1F, CFAP68, ARMCX6, ANGPT2, AHCY, ATP1B3, ACTB, CAT, ARMC2, ANAPC16, C18ORF21, BOLA1, CTU1, ACIN1, COX4I1, ARL5B, CC2D1A, CRNDE, ALCAM,
AMBRA1, CSNK1E, ABCA3, ABCF3, ADCK2, ALG13, ACVR1B, AP4B1, COPS2, CPED1, CD19, SPACA9, ARV1, BTBD19, ATG2B, ASB16-AS1, CDK4, CEP350, CLTA, DCTN4, CDC20B, YJU2B, ADIPOR2, AMPD2, CYB5D2,
CCDC150, DCLRE1B, CABLES1, CHCHD7, C2orf76, CEBPB, ARID3A, CDR2L, CCDC142, BTBD10, CD63, CEP290, CCDC6, ATP5F1B, CCDC59, ANKRD37, CMTM8, WDCP, C10orf105, ASL, ADAM19, AKAP1, CCDC102A, CDK17, ACP1,
ACBD5, ANKRD31, CHMP5, CCNT2, COG2, AMN1, BCL2L13, CD69, C19orf48P, CHIC2, ATXN7L3, COMMD4, AP1S2, AFG3L2, CFAP36, RTRAF, ADH5, AVL9, ANKRD36, CNPY4, ATF6B, C22orf39, ABCA17P, ARID5A, APCDD1,
ATOH8, ATXN7, MRNIP, APOL1, C1orf220, ABCG1, CAHM, ACOX3, COPA, CPD, BCAS4, COPZ1, CYB5B, APOL6, BSDC1, ATP6V1C1, MOSMO, CHST12, ATG9A, CD3G, CREBL2, ACSL1, ANAPC1, ATIC, BACE1,
ARHGDIA, CCDC51, BTF3, DCAF11, CRBN, C12orf60, ADARB2, AZIN2, CXXC5, CDR2, COLQ, C8orf33, JAML, CHFR, CREG1, DCLRE1C, COQ3, BIVM, CPSF7, LINC03040, AGBL2, CCND2, ASAP2, CHTF18, CENPO,
CREBBP, CTSH, CYTH3, CXCL1, COA5, ARIH2, ACAP3, BACH2, ANKRD40, C2CD4B, CAND2, ANKHD1-EIF4EBP3, BBS12, APIP, CNP, ABCB7, ADCK5, DACT3, ACAD10, CLPB, BOD1L1, ATP5F1A, CBARP, CEP44, CANX,
CDK2AP1, CBX3P2, COMMD1, CASKIN2, APOBR, ARMC8, BBX, ABHD11, BMP2K, COX7A2, CBR3, BCAT2, ACP6, BRAT1, NAXE, CES3, APC, ARSK, CCDC148, CLCN6, GOLM2, CWC25, ABHD18, ZNF22-AS1, CDC25B,
AGK, ARL3, AHCYL2, BCDIN3D, CCR1, ABTB2, C1orf21, CD70, DCAF15, STEEP1, CTPS2, CDON, CRLF3, DBIL5P, CUL3, CDIPT, ANKHD1, CPOX, CFAP263, ATP6V1H, CENPB, CLTC, BCAS3, AP1G1, BORCS6,
ABL1, ASB7, BBS2, CEP55, ANKRD13D, FERRY3, DCTN1, CC2D1B, BUB1, C11orf58, BPTF, AFG3L1P, STMP1, CUX1, ARFGEF2, ANKRD36B, COQ4, BEX4, ANKZF1, ARRDC3, HIKESHI, ARMCX5-GPRASP2, ABCC10, ATXN7L3B, CSRNP1,
CDKL1, CCDC22, AP4S1, C12orf43, SELENOH, CENPE, ATP6V0E1, CDKN2C, C19orf44, B3GAT3, ASH2L, DBR1, AKR7A2, CELF5, ANGEL1, BRIX1, CRTC3, AFMID, AK8, AVEN, C2CD5, SPMIP4, BICDL3P, TRAPPC14, BEST1,
CHPF, ARL6IP5, CLPX, CA11, ARRDC1, CAMKK1, CD3E, ANKRD16, CNOT6L, CEP19, CEP170, ALKBH5, MISO1, ATG101, BLOC1S5, GATD3, CLSPN, DAPK2, CTDNEP1, BAHCC1, B3GALNT2, CAAP1, COX8A, DARS2, CASP3,
BZW1, ABT1, ATP5MJ, C8orf44-SGK3, CDC20, CDC37L1, SAMTOR, CDK9, CD28, CIZ1, LINC02875, CAST, CIAPIN1, COPS8, C1QL1, CST7, BSN-DT, ADAT1, ARL2-SNX15, CRELD2, CCDC14, COL6A4P1, BTBD7, ABCB8, DCT,
CKAP4, AP2A2, CCDC7, CACNB1, ALPK1, IFT38, CHD1, ANKRD2, CBX5, COG1, ARFGAP3, ATP2B4, CAPZB, C2orf69, CACYBP, ANKRD6, BRK1, ASPHD1, CDK3, ABI3, C4orf33, CHD6, CWF19L2, CPEB4, CLK2,
C2orf15, ACTR3C, AGPAT1, CHEK2, AHI1, ATP6V1B2, B9D1, CYB5D1, AAR2, COMMD2, BIRC5, DCUN1D1, ACP2, CUL1, ADAM9, AP2A1, APEH, B3GNT2, ACTR8, ACAP2, ATP5MC3, ADISSP, CORIN, CHD7, COPB2,
ADAMTS2, CREB3, FAM194C, CCDC137, CCDC9, ANGPTL5, CHKA, ADAMTS14, CD1D, BSN, C16orf86, AGTRAP, ATP10D, CLOCK, COMMD5, CREB3L2, CPEB3, C1orf74, CD59, RUSF1, B4GALT1, CRY2, CCDC136, APOOL, CRABP2,
CDK5RAP1, DMAC2, AAMDC, ANKS3, ATP2A1, CCDC90B, ACOT2, CFAP298, BCL6B, CABIN1, DCTN3, MTRES1, CDNF, CFAP58, BRCC3, CRTC2, BCL7A, APBB3, CLSTN3, CLHC1, DOCK8-AS1, ACSF3, DBF4B, CDV3, C6orf52,
ARL6, CLMN, COL6A1, AKNA, AAGAB, CCDC74A, BRAP, CAGE1, C1QBP, CDIN1, CDK5RAP3, CGGBP1, ABHD12, ACSM3, BCAP31, CSE1L, ALG10B, CCNJL, CISD3, AGPAT3, CNDP2, ARMH1, CEP162, AJUBA, C21orf91,
CNNM4, ABLIM2, AOPEP, ADM, ANKLE2, ILRUN, CZIB, ATAD3B, ARIH1, AUTS2, BATF2, ASB8, ANXA2, COG3, ATP6AP2, CLCC1, AK3, ARMH4, CBFA2T3, ATP1A1-AS1, BCL9, ADK, AURKAIP1, AASDHPPT, ACTL6A,
AAMP, ASPHD2, AGRN, CEP250, CDCA2, CLN6, ADAT2, PIERCE1, CORO7-PAM16, APBA3, COQ2, XTBD1, C20orf144, CCNDBP1, CYFIP1, BLM, CUL4A, ATE1, ANAPC15, BRD1, ANAPC7, LINC02870, ARRB2, CCDC88A, CCDC71,
DAZAP2, APOBEC3B, BLCAP, BUB1B, ABCD4, CANT1, CFL1P1, ALDH16A1, BABAM1, ASCL4, ADNP2, APOA1, B4GALT7, CWC22, ANXA7, CPT1A, LINC02693, ACTN4, C17orf58, ATXN3, ATP1A3, BAG4, CLCN7, BAP1, CDC23,
BST1, ATP6V0E2, BTN3A1, ADGRA3, CYLD, BBIP1, C20orf96, CD52, CPSF1, CUL7, CHIC1, API5, APOO, DBP, ADIPOR1, ATP6V0CP3, CATSPERG, CYBA, CARS1, CRYM, MIX23, BRAF, ALS2CL, AGFG1, REX1BD,
ANKRA2, APPL1, BTAF1, APAF1, CALM3, CYB561D1, CC2D2B, AGO4, ARPC5L, AP3M1, BCLAF1, ADAMTS10, CD72, ATP6V0D1, CTCF, WASHC3, ATP2A3, LTAP1, CMC2, COPG1, ACOX1, CEP78, C1orf50, CORO7, DCDC1,
ARHGAP11A, AMIGO2, CSNK1A1, CLASRP, CCDC13, AUP1, BATF, BNIP1, EOLA1, CSGALNACT2, CRK, CTIF, COMMD6, ALG14, ANKRD20A8P, ATP13A2, BZW2, ADAM22, MACIR, BCL10, CHRNA5, CSK, AP3D1, CDC45, CD44,
ANKRD28, CAPN10, CASC15, VPS50, CFAP53, ATL2, CCDC32, AAK1, CD274, ASB13, BICDL1, DIPK2A, ATXN10, PEX39, BCL7B, C1QTNF1, CD99P1, CTTNBP2NL, RIOX1, CCDC73, CARF, CNIH4, ARL2, CWC27, CYSTM1,
CERS5, GRK3, ASB1, BNC2, KYAT3, ARIH2OS, CMTR1, FNDC11, CAPN5, COX10, CACNA1C, CERS2, ATP8A1, CMAS, INTS15, CTNNB1, ATP5IF1, CCNI, CHD4, TMEM273, LINC02913, ACTR3, BMPR2, CAMKMT, CIB2,
CLEC16A, CPSF4, CPPED1, ARHGAP15, CDK10, CITED2, CCNE2, COMTD1, C6orf89, ACSF2, DAPK3, BLVRA, CIDECP1, CUTA, ATXN7L1, BRCA1, CRIP2, CHRNB1, ACER2, AXDND1, ASPSCR1, DCLRE1A, BLOC1S4, ARHGAP30, AIP,
CINP, COX19, ATP5ME, ARID1A, CHCHD3, CXCR5, ATP5MF, C19orf12, ABCA5, ACO1, LINC02914, CAPG, APEX2, TEDC2, CHMP3, GON7, FAM241A, ABCF2, CNNM2, ALDOA, CMTR2, CEP126, CNOT11, ANAPC11, ATF6,
BSCL2, CASKIN1, CD99L2, AKTIP, CYP27B1, CEPT1, CA6, C22orf46P, ANKRD27, ASB9, CCZ1B, ARID2, COMMD9, CCDC122, DCP1A, BRPF1, SNHG32, ATP6V0B, BBS9, CTNS, ALG1, COX11, CAMK1D, C8orf82, CBX2,
AKAP5, TEDC1, DCAF5, BNIP3L, AMOT, CCR7, CHMP2B, C9orf163, CALHM2, MTRFR, B9D2, ARFIP2, CCDC40, CACFD1, CXCR4, ATRIP, ATP5MF-PTCD1, BAG2, CDK13, DBNL, CD1C, BIRC6, ARID3B, CCNK, ANO6,
CHD8, AHSA1, CDC16, AMACR, COX7B, CABP1, C1orf52, ACTR10, AARS1, CCDC93, ERG28, CD3D, ACACA, ACTG1, C1orf53, CEP120, CROT, ATOX1, CCR9, SGF29, CKAP5, CKB, CCDC134, COX20, AAAS,
ARL4D, CRYL1, NOPCHAP1, CDC25A, CXXC1, AGGF1, CAPRIN1, ANKRD13C, CENPC, AEBP2, CCDC78, CD247, CREBRF, CARHSP1, FSAF1, ACKR3, CCS, CNOT1, CATSPERD, B3GNT1, ODR4, ARHGAP29, CAMLG, CD109, CDC14A,
BRI3BP, BMP1, BIN3, DAP, CCDC77, CFH, ALDH6A1, PRMT2IP, CDC123, CLUHP3, AGAP2, AXIN2, CEBPG, CFDP1, CYB5R4, CD47, CCRL2, ARK2N, AMZ2, BCL7C, ATP13A1, COQ10B, ARAP1, BORCS7-ASMT, CENPP,
COA6, COX15, C9orf72, C1R, BRSK2, BCCIP, CCT7, CEP85L, CYB5A, ALG12, ALKBH3, DCPS, ARSB, CHRNA3, C3orf38, CHD9, COPB1, CCDC66, CDAN1, CA5BP1, CYTH2, BTG3, ATP11B, CPAP, ADCY3,
ARRDC2, ACVR2B, ARL2BP, CLK4, CIB1, ATXN1L, DCTN5, AP1S3, C1S, TLE5, ABHD5, C8G, CCDC186, BUD13, C1GALT1C1, CATSPERE, ATF1, CRTAP, DANCR, SPRING1, ARHGAP26, CD83, CDC42, ATP5MC1, CDC37,
ASXL1, CALCOCO2, TASL, COL1A1, C2CD3, CSNK2A1, CDKAL1, CRLS1, CTXN1, ABCA12, ATP5MC2, DORIP1, ASGR1, CD164, ADCK1, ABCB9, AURKA, CMTM3, CFAP206, CDK8, ANKRD20A11P, ZNG1E, ALDH1B1, CRELD1, ATG4B,
DCAF10, C5orf15, CNEP1R1, ANKRD39, CCNF, CAMK2N2, BHLHE41, BBOF1, BDP1, CYREN, CIAO1, CUL5, COA3, CDC26, ARF6, AGPS, BMS1, SMIM29, ANKRD1, BRPF3, CDH17, CCDC174, CAB39, NDUFAF8, CBX3,
MYG1, ABCA15P, CEP128, BECN1, CFAP97, BPNT1, CHST14, BACE2, C16orf95, ASF1B, APH1A, ANKS1A, ANKS6, ARHGEF2, CCDC102B, ADCY4, ASB3, CHAC1, BPGM, CD58, COQ7, CDKN2D, BRWD1-AS1, ARHGAP10, ANGEL2,
BMPR1A, ARL17A, CKS1B, CNTLN, CEP164, ABHD4, CYP2R1, CREB1, ARHGEF17, CD55, ATP9B, ARFIP1, AP1S1, CCDC92, CHEK1, DAAM1, CCDC141, ADPGK, TIMM29, CBX7, ADD1, AIFM3, ATG14, CHST15, DACH1,
ARAF, CHD1L, CABLES2, DCAF17, ANGPT1, DCAF6, ABHD14B, C11orf96, CTRB1, CHMP4A, BTN2A1, CPVL, CS, AMOTL2, CEACAM1, KICS2, BRD3, PCOTH, AGO1, ATF7, COBLL1, C1GALT1, ARHGEF9, ATP8B2, BTF3L4,
ATP5PO, COTL1, CDHR2, ODAD2, CARD16, BTBD9, CFL2, INTS13, CHPF2, CEP131, CCDC86, ARL8B, AGBL5, ARG2, ARID4B, ACE, CEP68, CPS1, DCAKD, CASP8, ANKRD30BL, CXorf58, CCR2, B4GALT4, PALM2AKAP2,
ATP1B1, CLTB, MTNAP1, BROX, CD46, CTSS, ACBD7, ADHFE1, CDCA7, SLF1, CKMT2, CROCC, CFAP418, CHM, COMT, ADNP, ARHGAP23, CHAF1A, BRCA2, C9orf50, CAPS2, AATF, ACVR1, CDKL4, CACUL1,
ANKDD1A, C19orf25, CPNE7, C11orf65, COL9A2, AASDH, ARPC3, CCDC17, CHCHD10, CDK18, ARHGAP5-AS1, CPSF2, C16orf46, ARHGEF40, CNIH1, AP1G2, CGN, APLP2, COMMD7, SPINDOC, C4orf36, AK2, CCDC171, CENPA, ART4,
CDK5, ARPC4-TTLL3, CHTOP, ABTB1, ATG4C, BEND5, CNOT2, TMEM266, ANKIB1, CLNS1A, CCDC47, CNOT4, AKAP8, CASC2, COX6A1, CLBA1, ALYREF, C2orf68, AP3S2, ADAR, ARMCX3, CDCA3, CAPN15, CCDC88C, AHCTF1,
C5orf34, BRIP1, AZI2, CRCP, ARMC7, CCDC146, ARMCX5, AKAP7, BET1L, APBB1, ABI1, VPS35L, ATP5PF, BNIP2, BORA, CMAHP, CLGN, AKIRIN2, COQ6, CSAD, AP3B1, ANXA11, CLEC11A, CBX1, ARPC2,
TMEM250, ATPAF2, ABCB10, ARMC5, ACAD8, CSTF2, ATP5F1D, CASC3, CUL2, CBL, CISD1, ABCC1, BRMS1L, AMHR2, ARGLU1, ABHD14A-ACY1, CERS6, CAMTA1, ANAPC10, CSTPP1, C5orf24, CHKB, B4GALT5, MAPDA, CENATAC,
CDCA8, C14orf93, DDA1, CRADD, ACOT13, ALOX12P2, ARHGEF6, ASCC2, C11ORF48, BCKDHB, DMAC2L, ADGRL1, CBY1, HROB, CASP4, ATPAF1, C2CD4C, COIL, CIMIP5, S1PR3, CYP51A1, BET1, CAPZA1, ATP8B3, BOP1,
CCDC157, BMAL2, B4GALT2, BRD8, PAXX, CYP26C1, CNOT10, BBS5, CAMTA2, APTX, CWC15, ARRB1, CENPS, AXIN1, CTNNBL1, CENPK, CCT2, BMAL1, ATAD5, RAB5IF, CHLSN, CLPTM1, CRYGN, CLN3, CCDC43,
ANKRD54, APPBP2, CNTD1, AMIGO3, CEP152, CAMK2G, CTSC, ARHGAP17, LINC02694, CHMP4B, ATF2, ALKBH7, C15orf62, ATN1, CLIP2, BRI3, ANXA2R, DCUN1D2, CXorf38, ATG3, COMMD3, ALG11, CDC42EP3, CCDC127, BDNF-AS,
ACSL4, COQ8B, ARMC1, BCAS2, C19orf53, COA4, CEP83, BTD, FAAP100, CTNNAL1, CLYBL, CLIP4, CCDC184, ARHGAP22, CHCHD6, CHD3, AUNIP, AQP5, AKAP17A, ATG4D, CTH, CARD19, BTBD3, C21orf58, CFAP210,
ALG3, C9orf43, C1QL4, ANKRD24, CTC1, C10orf95, CRACR2B, ASB9P1, CTTN, C17orf100, CD79A, AVPR2, CHMP6, ZFTA, COPG2, TMEM267, CFL1, CCDC97, ANO8, CD81, ACAT1, AJM1, ABCC8, CTDP1, BBS10,
ATG5, ACAP1, CFAP52, CEP295, ATP7B, CYB561D2, BTN2A2, TRIR, BCL2L11, ARL16, ACOT7, BCKDHA, CHST10, CEP76, BIN1, ACBD4, CXorf65, CDC6, CSTF1, BTBD2, CD1B, CLIC4, CBLL1, COA1, CSNK1G2,
ARFGEF1, ATF4, ARHGAP33, CYTH1, AKIP1, CEP57L1, ZNG1C, CCP110, DAP3, BAG1, ARSG, ODAD1, CCK, ARMC9, CHP1, ANP32A, CSRNP2, CHMP1B, CCDC180, CD84, ADAM10, DCBLD2, CHCHD2, COX5A, BATF3,
CCT6B, RPP38-DT, BMF, ATP5PD, ARHGAP31, CBFA2T2, ATAD2B, ATP11C, CD320, COX17, CLIP1, BTRC, CBLN3, CLEC12A, ARMC10, APPL2, CDK19, AGO2, ARPC4, CYB561A3, ABCA11P, BCS1L, CBFB, VMA22, ANKRD17,
AARS2, LIAT1, CNOT6, CCT6A2P, CCDC85B, ARID5B, CLDN12, CCT8, BMS1P4, AGBL3, CTSA, CCR8, CMPK2, CNOT3, D2HGDH, C20orf203, CDK11A, ATP6V1G1, BCKDK, CALM1, CSNK2A2, CARD8, COPS6, CEP70, CBX4,
ABHD10, ALOXE3, BRD9, ADAMTS6, ATXN7L2, BRF1, ASIC1, BAHD1, AFF2, C22orf15, ARRDC1-AS1, CLTCL1, RMC1, CFP, ARHGAP5, ABCD1, CHERP, CA13, ALG10, CCNB1, POLR1G, ARF1, C12orf42, CAMKK2, CENPI,
CENPV, C18orf32, C11orf91, CREM, ADGRE5, CHKB-CPT1B, CD7, ARHGAP18, CYC1, CHAMP1, ASCC1, C4BPB, AGER, BAG5, CBX8, BBLN, AMMECR1L, CHURC1, ARL13B, CDC25C, BUD31, CCDC121, C3AR1, DCP2, C9orf40,
CD79B, METTL26, BSG, TWNK, RBIS, AKAP10, CCNB1IP1, CFAP119, LINC01621, ANAPC2, CXCL16, COQ10A, MAIP1

Set: H3K9ac_T-cell acute lymphoblastic leukemia_hg19_1
